# snoRNA guided rRNA pseudouridine synthesis

Organism: Caenorhabditis elegans
Source: Gene Ontology annotations
Aspect: biological process
Evidence codes: IBA biological aspect of ancestor

The intramolecular conversion of uridine to pseudouridine in an rRNA molecule during ribosome biogenesis using a snoRNA guide that targets the position of pseudouridylation.

Genes annotated directly (1):
- garr-1 (putative H/ACA ribonucleoprotein complex subunit 1-like protein): involved in, IBA

Identifier: GO:0000454
Parent terms: is a rRNA pseudouridine synthesis
